Compounds and their targets, Probes & Drugs
Organism: Homo sapiens

PD190193: SCN5A (biochemical pActivity 6.99)
PD189325: SCN5A (biochemical pActivity 7.0; cellular pActivity 7.0); SCN2A (biochemical pActivity 7.0; cellular pActivity 7.0); SCN10A (biochemical pActivity 7.52; cellular pActivity 7.52)
PD190388: SCN5A (biochemical pActivity 7.1); KCNH2 (biochemical pActivity 6.17); SCN9A (biochemical pActivity 7.52)
PD190386: SCN5A (biochemical pActivity 7.1); SCN9A (biochemical pActivity 6.57)
PD190375: SCN5A (biochemical pActivity 7.1); SCN9A (biochemical pActivity 7.4); KCNH2 (biochemical pActivity 5.82)
US9694002, 59: SCN5A (biochemical pActivity 7.12)
PD190402: SCN5A (biochemical pActivity 7.15); KCNH2 (biochemical pActivity 5.64); SCN9A (biochemical pActivity 7.7)
PD190255: SCN5A (biochemical pActivity 7.23)
PD190303: SCN5A (biochemical pActivity 7.3); KCNH2 (biochemical pActivity 5.85); SCN9A (biochemical pActivity 7.3)
US9694002, 495: SCN5A (biochemical pActivity 7.82); SCN9A (biochemical pActivity 9.7; cellular pActivity 9.7)
TETRODOTOXIN: SCN5A (blocker)
VERNAKALANT HYDROCHLORIDE: SCN5A (cellular pActivity 4.52); KCNA5 (cellular pActivity 5.3); KCND2 (cellular pActivity 4.46)
PD191931: SCN5A (cellular pActivity 4.52); SCN9A (biochemical pActivity 7.31; cellular pActivity 7.31)
AJMALINE: SCN5A (inhibitor)
GS967: SCN5A (inhibitor; biochemical pActivity 6.89; cellular pActivity 6.48); SCN2A (biochemical pActivity 5.75); SCN1A (biochemical pActivity 6.4)
XPC-4509: SCN8A (biochemical pActivity 5.71; cellular pActivity 6.09); SCN5A (biochemical pActivity 4.58); SCN1A (biochemical pActivity 4.75)
PD190941: SCN8A (biochemical pActivity 6.19; cellular pActivity 6.19); CYP2C9 (biochemical pActivity 5.34); SCN9A (biochemical pActivity 7.96; cellular pActivity 7.7)
Nav1.8-IN-4: SCN8A (biochemical pActivity 7.85); SCN10A (biochemical pActivity 7.85)
XPC-7724: SCN8A (blocker; biochemical pActivity 7.11)
PD024291: SCN8A (inhibitor; biochemical pActivity 7.8)
PD192248: SCN9A (biochemical pActivity 10.0; cellular pActivity 10.0)
PD189610: SCN9A (biochemical pActivity 4.05; cellular pActivity 4.05)
PD191456: SCN9A (biochemical pActivity 4.27)
PD191247: SCN9A (biochemical pActivity 4.29)
PD190603: SCN9A (biochemical pActivity 4.41)
PD191350: SCN9A (biochemical pActivity 4.41)
PD190708: SCN9A (biochemical pActivity 4.43)
PD190840: SCN9A (biochemical pActivity 4.43)
PD190978: SCN9A (biochemical pActivity 4.43)
PD190977: SCN9A (biochemical pActivity 4.44)
PD191105: SCN9A (biochemical pActivity 4.44)
PD191106: SCN9A (biochemical pActivity 4.44)
PD191242: SCN9A (biochemical pActivity 4.44)
PD190837: SCN9A (biochemical pActivity 4.47)
PD191241: SCN9A (biochemical pActivity 4.47)
PD190976: SCN9A (biochemical pActivity 4.48)
PD190704: SCN9A (biochemical pActivity 4.49)
PD189593: SCN9A (biochemical pActivity 4.4; cellular pActivity 4.4)
PD191104: SCN9A (biochemical pActivity 4.51)
PD191342: SCN9A (biochemical pActivity 4.51)
